Gene set: Osteoarthrosis NOS
Species: Homo sapiens
Database: Enrichr library PheWeb 2019
Set type: genes mapped to variants associated with a trait
Resource: http://pheweb.sph.umich.edu/

Genes (30):
- GABRG1 (gamma-aminobutyric acid type A receptor subunit gamma1)
- CUL1 (cullin 1)
- FRG1 (FSHD region gene 1)
- CAMK1D (calcium/calmodulin dependent protein kinase ID)
- EZH2 (enhancer of zeste 2 polycomb repressive complex 2 subunit)
- SNED1 (sushi, nidogen and EGF like domains 1)
- SSBP3 (single stranded DNA binding protein 3)
- PTS (6-pyruvoyltetrahydropterin synthase)
- ACOT11 (acyl-CoA thioesterase 11)
- PCDH7 (protocadherin 7)
- CPNE5 (copine 5)
- QTMAN (queuosine-tRNA mannosyltransferase)
- TNS3 (tensin 3)
- KCNJ3 (potassium inwardly rectifying channel subfamily J member 3)
- PTCHD4 (patched domain containing 4)
- FZD7 (frizzled class receptor 7)
- FAAP100 (FA core complex associated protein 100)
- NCS1 (neuronal calcium sensor 1)
- MAP4K4 (mitogen-activated protein kinase kinase kinase kinase 4)
- MYH6 (myosin heavy chain 6)
- GIPC2 (GIPC PDZ domain containing family member 2)
- RAB3B (RAB3B, member RAS oncogene family)
- FMR1 (fragile X messenger ribonucleoprotein 1)
- GIGYF2 (GRB10 interacting GYF protein 2)
- RFX8 (regulatory factor X8)
- LUZP2 (leucine zipper protein 2)
- CDK15 (cyclin dependent kinase 15)
- MIR3667HG (MIR3667 host gene)
- MAT2B (methionine adenosyltransferase 2 non-catalytic beta subunit)
- MYH7 (myosin heavy chain 7)
